# ZNF578 (zinc finger protein 578)

Organism: Homo sapiens
Source: ChEA3 tissue library, adipose
Content: genes co-expressed with the factor in samples of this tissue

Co-expressed genes (300):
RP11-628J14.1, RP4-569D19.5, PCNX2, UBTFL9, GJD2, RP11-473P24.2, RPS2P45, KIAA1210, ERCC4, SHOX, HMGN1P14, FAM234B, RP11-93O17.2, SPATA4, RPS3AP46, LLNLF-187D8.1, PCDHB1, ZNF66, GPR35, PAK3, RAD51C, RP11-334E6.2, CELF4, SPATA17, MS4A10,
ZNF527, RIPPLY3, RP11-43P5.1, AC091493.1, GRM3, MARVELD3, ZNF284, BCDIN3D, CNKSR2, STRIP2, RP11-350G24.2, COA6, GPR85, SLITRK5, TOX4, SDC3, CTD-2062F14.2, RP11-480O10.2, FGF18, PCDHB9, CELF5, RPGRIP1, ZNF280B, CD47, PGBD4,
RAD52, CFAP157, MIR1915HG, KCNJ3, GBP1P1, ZNF70, ELAVL3, TRIM72, CDC42SE1, ASB15, KXD1, CTD-2369P2.10, RSRC1, CYCSP35, PPM1N, HNF1B, DCLRE1C, PRRT2, CPEB1, CDH7, ALG14, ZNF414, PITX1, ZNF100, SYT14,
SHISA2, CCNI2, LRRC4C, SLC60A2P1, SYT12, B3GAT2, AFMID, LANCL3, RP5-994D16.11, LRRC37A, GDPGP1, SLC30A7, PPIL6, TIAL1, ADH6, PIGX, CTSLP2, MMACHC, RP11-38O23.4, FGF8, AC073055.2, MPZL3, KBTBD7, GPATCH2, PARD6B,
SLX4IP, CDKL1, RNASEH2B, STK31, TIMM50, WNT3, CACNA1A, SLC15A1, ANKS1B, KCNMB4, DNMT3A, SKIDA1, MYOG, ZNF268, EMX2, MIMS1, BTBD9, ZNF688, CCR4, MIA2, CPNE5, GRIN2A, GINS4, C16orf54, FAM110B,
MYO15A, METTL2A, SUZ12P1, GABBR2, SLC26A4, SLC25A48, ZNF570, PDGFA, CNR2, DPF3, INTS6, RND2, EFR3B, HAUS5, SLC41A2, MEMO1, SENP2, RUNX3, HEPACAM, ZNF836, AMER3, ZSWIM1, NMD3, OSBPL6, VRK3,
DPP6, PCSK6, MYO3B, MOGAT3, CEP41, U2AF1L4, ZNF333, FAM76A, SHROOM1, TRIM59, ZNF652, SRSF6, TBC1D7, TNFRSF13C, AC000367.1, SYCP3, CD3G, SRCIN1, NUDT6, NTNG1, MARVELD2, PPIAL4G, SCUBE1, ANK3, LRRC69,
SAMD12, RP11-354K4.1, TBR1, KCNMB1, MRPS23, WDR36, ARID3A, CYP1A2, ZBTB20, SERAC1, PTGIR, TRIM41, ONECUT2, RBM41, ZNF546, KAT8, RP11-217O12.1, SLC3A1, RIC3, ZNG1E, HINFP, CHST5, MTHFD2P1, IL5RA, TTC39C,
MAFF, WDR31, NPFFR1, OCLN, KAT7, ZDHHC2, EYA1, ZNF286B, DCUN1D3, SULT1A1, BMPR1B, PDZD7, MIXL1, GCNT4, SCYL3, NCALD, RP11-113I24.1, METTL9, VDAC1P8, FAM110D, RP11-229P13.2, NPAS3, RAB12, HACE1, RP11-617J18.1,
EGLN3, EPPK1, PXMP4, EEF1A1P14, BTBD7P1, RBM23, PCDH17, PRRG3, TNFSF13B, SLC17A8, PIGR, KLLN, PPARA, FBXO21, RP11-503N18.5, ADRB1, AL513523.1, AL513523.2, PAX1, APOBEC3D, ARL4A, PIAS2, EFCAB11, SFI1, COMMD4,
HSPA1B, MIR9-1HG, CEBPZOS, FANK1, PLCE1, CDIN1, GPR157, BROX, CNNM2, FBXL17, ADNP, PRCP, TRIM38, HDAC9, CACNG2, LIPH, ACVR2A, PRKN, CD226, CENPQ, ATP1B2, DNASE1, MS4A2, PRLHR, WDR43,
ETFBKMT, ARHGAP44, NCAM1, DR1, TMEM144, STAG2, CAMK2B, PDE11A, RAD54L2, SLC14A1, IFT88, H4C15, PLEKHA3, KICS2, GCM1, PCDHA5, B4GALT1, TTLL5, PAX5, FGD1, ZNF506, ACVR2B, AHDC1, MYO9A, FANCD2
